# nimodipine pharmacodynamics pathway

Organism: Rattus norvegicus
Source: Rat Genome Database Pathway Ontology annotations
Evidence codes: ISO sequence orthology

The pathway of nimodipine-target interaction and of the biochemical or physiological responses to drug. Genetic variations can cause differences in the response of the organism to the drug.

Genes annotated directly: ISO from SMPDB (59):
- Abcc8 (ATP binding cassette subfamily C member 8)
- Abcc9 (ATP binding cassette subfamily C member 9)
- Adrb1 (adrenoceptor beta 1)
- Agtr1a (angiotensin II receptor, type 1a)
- Atp1a1 (ATPase Na+/K+ transporting subunit alpha 1)
- Atp1a2 (ATPase Na+/K+ transporting subunit alpha 2)
- Atp1a3 (ATPase Na+/K+ transporting subunit alpha 3)
- Atp1a4 (ATPase Na+/K+ transporting subunit alpha 4)
- Atp1b1 (ATPase Na+/K+ transporting subunit beta 1)
- Atp1b2 (ATPase Na+/K+ transporting subunit beta 2)
- Atp1b3 (ATPase Na+/K+ transporting subunit beta 3)
- Atp1b4 (ATPase Na+/K+ transporting family member beta 4)
- Atp2a2 (ATPase sarcoplasmic/endoplasmic reticulum Ca2+ transporting 2)
- Cacna1c (calcium voltage-gated channel subunit alpha1 C)
- Cacna1g (calcium voltage-gated channel subunit alpha1 G)
- Cacna1h (calcium voltage-gated channel subunit alpha1 H)
- Cacna2d2 (calcium voltage-gated channel auxiliary subunit alpha2delta 2)
- Cacnb1 (calcium voltage-gated channel auxiliary subunit beta 1)
- Calm1 (calmodulin 1)
- Chrm2 (cholinergic receptor, muscarinic 2)
- Dlg1 (discs large MAGUK scaffold protein 1)
- Fxyd2 (FXYD domain-containing ion transport regulator 2)
- Hcn4 (hyperpolarization activated cyclic nucleotide-gated potassium channel 4)
- Itpr1 (inositol 1,4,5-trisphosphate receptor, type 1)
- Kcna5 (potassium voltage-gated channel subfamily A member 5)
- Kcnd3 (potassium voltage-gated channel subfamily D member 3)
- Kcne1 (potassium voltage-gated channel subfamily E regulatory subunit 1)
- Kcne2 (potassium voltage-gated channel subfamily E regulatory subunit 2)
- Kcnh2 (potassium voltage-gated channel subfamily H member 2)
- Kcnip2 (potassium voltage-gated channel interacting protein 2)
- Kcnj11 (potassium inwardly-rectifying channel, subfamily J, member 11)
- Kcnj2 (potassium inwardly-rectifying channel, subfamily J, member 2)
- Kcnj3 (potassium inwardly-rectifying channel, subfamily J, member 3)
- Kcnj4 (potassium inwardly-rectifying channel, subfamily J, member 4)
- Kcnj5 (potassium inwardly-rectifying channel, subfamily J, member 5)
- Kcnj8 (potassium inwardly-rectifying channel, subfamily J, member 8)
- Kcnk1 (potassium two pore domain channel subfamily K member 1)
- Kcnq1 (potassium voltage-gated channel subfamily Q member 1)
- Mylk (myosin light chain kinase)
- Plcb1 (phospholipase C beta 1)
- Pln (phospholamban)
- Prkaca (protein kinase cAMP-activated catalytic subunit alpha)
- Prkar1a (protein kinase cAMP-dependent type I regulatory subunit alpha)
- Ryr2 (ryanodine receptor 2)
- Scn5a (sodium voltage-gated channel alpha subunit 5)
- Slc8a1 (solute carrier family 8 member A1)
- Snta1 (syntrophin, alpha 1)
- Sntb1 (syntrophin, beta 1)
- Sntb2 (syntrophin, beta 2)
- Tnnc1 (troponin C1, slow skeletal and cardiac type)
- Tnnc2 (troponin C2, fast skeletal type)
- Tnni1 (troponin I1, slow skeletal type)
- Tnni2 (troponin I2, fast skeletal type)
- Tnni3 (troponin I3, cardiac type)
- Tnnt1 (troponin T1, slow skeletal type)
- Tnnt2 (troponin T2, cardiac type)
- Tnnt3 (troponin T3, fast skeletal type)
- Tpm1 (tropomyosin 1)
- Tpm2 (tropomyosin 2)

Identifier: PW:0001901
Parent terms: is a nimodipine drug pathway
